GO term: positive regulation of interleukin-17 production
Species: Mus musculus
Database: Gene Ontology annotations
Description: Any process that activates or increases the frequency, rate, or extent of production of any member of the interleukin-17 family of cytokines.
Identifier: GO:0032740
Synonyms: positive regulation of CTLA-8 production; positive regulation of Cytotoxic T-lymphocyte-associated antigen 8 production; positive regulation of IL-17 production; up regulation of interleukin-17 production; up-regulation of interleukin-17 production; upregulation of interleukin-17 production
Parent terms: is a positive regulation of cytokine production; is a regulation of interleukin-17 production
Regulates: positively regulates interleukin-17 production
Child terms with annotated genes: positive regulation of interleukin-17A production (1)
Aspect: biological process
Evidence codes: IDA direct assay; IEA electronic annotation; IMP mutant phenotype; ISO sequence orthology; ISS sequence or structural similarity; NAS non-traceable author statement

Genes annotated directly (19):
- Prkcq (protein kinase C, theta): involved in, IMP PMID:16493044
- Ccl1 (C-C motif chemokine ligand 1): involved in, ISO
- Tgfb1 (transforming growth factor, beta 1): involved in, IDA PMID:19501566; IEA; ISO
- Sphk1 (sphingosine kinase 1): involved in, ISS; ISO
- Il6 (interleukin 6): involved in, IDA (occurs in brain) PMID:25362566
- Jak2 (Janus kinase 2): involved in, NAS PMID:16482511
- Tyk2 (tyrosine kinase 2): involved in, NAS PMID:16482511
- Phb1 (prohibitin 1): involved in, ISS; IEA; ISO
- Myd88 (myeloid differentiation primary response gene 88): involved in, IMP PMID:18203139
- Rftn1 (raftlin lipid raft linker 1): involved in, IMP PMID:19414744
- Slamf6 (SLAM family member 6): involved in, ISO
- Zbtb7b (zinc finger and BTB domain containing 7B): involved in, IMP PMID:23105140
- Arid5a (AT-rich interaction domain 5A): involved in, IMP PMID:27022145
- Ccn1 (cellular communication network factor 1): involved in, ISO
- Card9 (caspase recruitment domain family, member 9): involved in, ISS; IEA; ISO
- Nod2 (nucleotide-binding oligomerization domain containing 2): involved in, ISS; ISO
- Slc7a5 (solute carrier family 7 (cationic amino acid transporter, y+ system), member 5): acts upstream of, ISO
- Opa1 (OPA1, mitochondrial dynamin like GTPase): involved in, IMP PMID:36171294
- Osm (oncostatin M): acts upstream of, ISO

Genes annotated directly: involved in, IEA; ISO (8):
- Ly9 (lymphocyte antigen 9)
- Il21 (interleukin 21)
- Il2 (interleukin 2)
- Nr1h4 (nuclear receptor subfamily 1, group H, member 4)
- Il18 (interleukin 18)
- Il12b (interleukin 12b)
- Il15 (interleukin 15)
- Il23a (interleukin 23, alpha subunit p19)

Complexes and other annotated entities (1):
- Interleukin-23-receptor complex: involved in, NAS PMID:16482511

Further genes annotated to more specific terms (1):
Btk
